Organism: Bos taurus
Source: Gene Ontology annotations
Aspect: biological process
Evidence codes: IBA biological aspect of ancestor; IEA electronic annotation; ISS sequence or structural similarity

Genes annotated directly (6):
- LAMTOR5 (late endosomal/lysosomal adaptor, MAPK and MTOR activator 5): involved in, ISS
- KICS2 (KICSTOR subunit 2): involved in, IBA; IEA
- LMBRD1 (LMBR1 domain containing 1): involved in, ISS; IBA
- LAMTOR4 (late endosomal/lysosomal adaptor, MAPK and MTOR activator 4): involved in, IEA; ISS
- GLMP (glycosylated lysosomal membrane protein): involved in, ISS; IEA
- MFSD1 (major facilitator superfamily domain containing 1): involved in, ISS

Genes annotated directly: involved in, IEA (4):
RTN4, SH3BP4, ATP13A2, KPTN

Further genes annotated to more specific terms (17):
- AP3D1 (adaptor related protein complex 3 subunit delta 1)
- GCC2 (GRIP and coiled-coil domain containing 2)
- GGA3 (golgi associated, gamma adaptin ear containing, ARF binding protein 3)
- GNPTAB (N-acetylglucosamine-1-phosphate transferase subunits alpha and beta)
- HSPA8 (heat shock protein family A (Hsp70) member 8)
- IGF2R (insulin like growth factor 2 receptor)
- LAMP2 (lysosomal associated membrane protein 2)
- LAPTM5 (lysosomal protein transmembrane 5)
- M6PR (mannose-6-phosphate receptor, cation dependent)
- NEDD4 (NEDD4 E3 ubiquitin protein ligase)
- SCARB2 (scavenger receptor class B member 2)
- SNX16 (sorting nexin 16)
- SORL1 (sortilin related receptor 1)
- VPS4A (vacuolar protein sorting 4 homolog A)
- VPS53 (VPS53 subunit of GARP complex)
- VPS54 (VPS54 subunit of GARP complex)
- ZFYVE16 (zinc finger FYVE-type containing 16)

GO term: protein localization to lysosome
A process in which a protein is transported to, or maintained in, a location within a lysosome.
Identifier: GO:0061462
Parent terms: is a protein localization to vacuole
Child terms with annotated genes: protein targeting to lysosome (16); neurotransmitter receptor transport, postsynaptic endosome to lysosome (1)
